Organism: Homo sapiens
Source: MSigDB 2026.2.Hs, GO biological process

Members (86):
ADAT2, ADAT3, ADGRG1, AKIRIN2, ARHGAP11B, ATIC, BBS2, BBS4, BLOC1S2, BNIP3, BTBD3, CCDC85C, CDK5R1, CNTNAP2, COL3A1, CSNK2A2, DAB1, DAB2IP, DISC1, DIXDC1, DMD, EFHC1, EOMES, FAT4, FGF13,
FLNA, FOS, FOXP2, GART, GRIA1, GSK3B, HTR6, KCNA2, KIF14, KIF26A, LAMB1, LHX6, LRP8, MBOAT7, MCPH1, MDK, MGARP, MKKS, NARS1, NCAPG2, NCOA1, NDE1, NDEL1, NEFL, NF1,
NOTCH2NLA, NOTCH2NLB, NOTCH2NLC, NPY, NSUN5, NTRK2, P2RY12, PAFAH1B1, PALS1, PAX6, PEX13, PHACTR1, PLCB1, PPP1R9B, RELN, ROBO1, RTN4, SLC2A1, SLC38A2, SLIT2, SMC2, SMC4, SOCS7, SRD5A1, SRGAP2,
SRGAP2C, SUN1, SUN2, TBR1, TMEM14B, TRAPPC9, TUBA1A, TUBB2A, WDR62, XAB2, ZMIZ1

Set: GOBP_CEREBRAL_CORTEX_DEVELOPMENT
cerebral cortex development
Exact source: GO:0021987
